Organism: Homo sapiens
Source: Harmonizome dataset TISSUES Text-mining Tissue Protein Expression Evidence Scores
Set type: tissue
Association: protein-tissue associations from automated text-mining of biomedical literature
Measurement: association by text-mining

Genes (132):
- PPP1R12A (protein phosphatase 1 regulatory subunit 12A)
- LGALS4 (galectin 4)
- DSCAM (DS cell adhesion molecule)
- ADCY2 (adenylate cyclase 2)
- NR2E3 (nuclear receptor subfamily 2 group E member 3)
- SNRPA (small nuclear ribonucleoprotein polypeptide A)
- NPS (neuropeptide S)
- FMR1 (fragile X messenger ribonucleoprotein 1)
- LEO1 (LEO1 component of Paf1/RNA polymerase II complex)
- TAMALIN (trafficking regulator and scaffold protein tamalin)
- NUMA1 (nuclear mitotic apparatus protein 1)
- PTPN4 (protein tyrosine phosphatase non-receptor type 4)
- SKOR1 (SKI family transcriptional corepressor 1)
- YWHAQ (tyrosine 3-monooxygenase/tryptophan 5-monooxygenase activation protein theta)
- ANAPC4 (anaphase promoting complex subunit 4)
- CAMK2G (calcium/calmodulin dependent protein kinase II gamma)
- RANBP9 (RAN binding protein 9)
- AFDN (afadin, adherens junction formation factor)
- SOX14 (SRY-box transcription factor 14)
- CASK (calcium/calmodulin dependent serine protein kinase)
- SELENOK (selenoprotein K)
- GPM6A (glycoprotein M6A)
- KCNJ2 (potassium inwardly rectifying channel subfamily J member 2)
- TIMELESS (timeless circadian regulator)
- SEC61A1 (SEC61 translocon subunit alpha 1)
- RHEB (Ras homolog, mTORC1 binding)
- NDN (necdin, MAGE family member)
- ETNK1 (ethanolamine kinase 1)
- PRSS12 (serine protease 12)
- PPEF1 (protein phosphatase with EF-hand domain 1)
- CALM3 (calmodulin 3)
- CALM2 (calmodulin 2)
- CALM1 (calmodulin 1)
- HUWE1 (HECT, UBA and WWE domain containing E3 ubiquitin protein ligase 1)
- NMNAT1 (nicotinamide nucleotide adenylyltransferase 1)
- PRKN (parkin RBR E3 ubiquitin protein ligase)
- NLGN3 (neuroligin 3)
- INSC (INSC spindle orientation adaptor protein)
- DCTN1 (dynactin subunit 1)
- TYRO3 (TYRO3 protein tyrosine kinase)
- MIRLET7C (microRNA let-7c)
- MCPH1 (microcephalin 1)
- DNAH12 (dynein axonemal heavy chain 12)
- DNAH14 (dynein axonemal heavy chain 14)
- TARDBP (TAR DNA binding protein)
- ESPL1 (extra spindle pole bodies like 1, separase)
- CDK5 (cyclin dependent kinase 5)
- PAK4 (p21 (RAC1) activated kinase 4)
- ROBO4 (roundabout guidance receptor 4)
- DNAH5 (dynein axonemal heavy chain 5)
- MAP1B (microtubule associated protein 1B)
- DAZ1 (deleted in azoospermia 1)
- SPTB (spectrin beta, erythrocytic)
- ROBO3 (roundabout guidance receptor 3)
- TDO2 (tryptophan 2,3-dioxygenase)
- DAZ2 (deleted in azoospermia 2)
- PFN4 (profilin family member 4)
- CUL3 (cullin 3)
- RYK (receptor like tyrosine kinase)
- DYNLL1 (dynein light chain LC8-type 1)
- ARHGAP18 (Rho GTPase activating protein 18)
- AGO1 (argonaute RISC component 1)
- PTPRF (protein tyrosine phosphatase receptor type F)
- STARD13 (StAR related lipid transfer domain containing 13)
- DNAH9 (dynein axonemal heavy chain 9)
- AKAP1 (A-kinase anchoring protein 1)
- PFN2 (profilin 2)
- PFN1 (profilin 1)
- KMO (kynurenine 3-monooxygenase)
- DNAJC5 (DnaJ heat shock protein family (Hsp40) member C5)
- DYNC1H1 (dynein cytoplasmic 1 heavy chain 1)
- RAC3 (Rac family small GTPase 3)
- ULK1 (unc-51 like autophagy activating kinase 1)
- NFKBIZ (NFKB inhibitor zeta)
- RAC1 (Rac family small GTPase 1)
- MBNL1 (muscleblind like splicing regulator 1)
- METTL13 (methyltransferase 13, eEF1A N-terminus and K55)
- ARHGAP35 (Rho GTPase activating protein 35)
- NF1 (neurofibromin 1)
- RAD21 (RAD21 cohesin complex component)
- DGCR8 (DGCR8 microprocessor complex subunit)
- SLC29A2 (solute carrier family 29 member 2)
- APBB1 (amyloid beta precursor protein binding family B member 1)
- ROBO2 (roundabout guidance receptor 2)
- RAE1 (ribonucleic acid export 1)
- RAC2 (Rac family small GTPase 2)
- DROSHA (drosha ribonuclease III)
- CDC42 (cell division cycle 42)
- EHMT1 (euchromatic histone lysine methyltransferase 1)
- CHRNA4 (cholinergic receptor nicotinic alpha 4 subunit)
- PPP6C (protein phosphatase 6 catalytic subunit)
- LIMK1 (LIM domain kinase 1)
- PPP5C (protein phosphatase 5 catalytic subunit)
- PPP3CC (protein phosphatase 3 catalytic subunit gamma)
- PPP2CB (protein phosphatase 2 catalytic subunit beta)
- CRYGD (crystallin gamma D)
- GCLM (glutamate-cysteine ligase modifier subunit)
- ADH5 (alcohol dehydrogenase 5 (class III), chi polypeptide)
- PPP1CB (protein phosphatase 1 catalytic subunit beta)
- PARD6A (par-6 family cell polarity regulator alpha)
- DACH1 (dachshund family transcription factor 1)
- PPP3CB (protein phosphatase 3 catalytic subunit beta)
- HSD11B2 (hydroxysteroid 11-beta dehydrogenase 2)
- TOB1 (transducer of ERBB2, 1)
- MAPK8 (mitogen-activated protein kinase 8)
- CUL1 (cullin 1)
- PPP1CC (protein phosphatase 1 catalytic subunit gamma)
- PAX6 (paired box 6)
- DLG1 (discs large MAGUK scaffold protein 1)
- PAFAH1B1 (platelet activating factor acetylhydrolase 1b regulatory subunit 1)
- RIPK4 (receptor interacting serine/threonine kinase 4)
- PPP3CA (protein phosphatase 3 catalytic subunit alpha)
- MAPT (microtubule associated protein tau)
- HGS (hepatocyte growth factor-regulated tyrosine kinase substrate)
- RBMS1 (RNA binding motif single stranded interacting protein 1)
- MYL12A (myosin light chain 12A)
- FMN1 (formin 1)
- HDAC4 (histone deacetylase 4)
- KCNJ12 (potassium inwardly rectifying channel subfamily J member 12)
- SLC32A1 (solute carrier family 32 member 1)
- PPP4C (protein phosphatase 4 catalytic subunit)
- PRODH (proline dehydrogenase 1)
- PPP1CA (protein phosphatase 1 catalytic subunit alpha)
- KCNQ2 (potassium voltage-gated channel subfamily Q member 2)
- UBE3A (ubiquitin protein ligase E3A)
- MYO5A (myosin VA)
- PPP2CA (protein phosphatase 2 catalytic subunit alpha)
- CD27 (CD27 molecule)
- MCF2 (MCF.2 cell line derived transforming sequence)
- PRSS3 (serine protease 3)
- SLC5A7 (solute carrier family 5 member 7)
- ACHE (acetylcholinesterase (Yt blood group))

Gene list: mushroom body
The Drosophila mushroom bodies (MBs), paired brain structures composed of vertical and medial lobes, achieve their final organization at metamorphosis. (BRENDA Tissue and Enzyme Source Ontology, BTO_0002675)
